Pathway: PLK3 signaling events
Species: Mus musculus
Database: NCI-Nature Pathway Interaction Database, Enrichment Map gene sets
Note: members projected from human orthologs

Genes (5):
- Cdc25c (cell division cycle 25C)
- Ccne1 (cyclin E1)
- Plk3 (polo like kinase 3)
- Trp53 (transformation related protein 53)
- Chek2 (checkpoint kinase 2)
